DX-9065A
Homo sapiens, Probes & Drugs

Targets (6):
- F10 (coagulation factor X): inhibitor; biochemical pActivity 7.39
- PLAT (plasminogen activator, tissue type): biochemical pActivity 4.68
- PLG (plasminogen): biochemical pActivity 4.64
- PRSS1 (serine protease 1): biochemical pActivity 6.21
- PRSS2 (serine protease 2): biochemical pActivity 6.21
- PRSS3 (serine protease 3): biochemical pActivity 6.21
